GOBP_FOCAL_ADHESION_ASSEMBLY
Mus musculus, MSigDB 2026.2.Mm, GO biological process

focal adhesion assembly

Exact source: GO:0048041

Members (99):
Wnt4, Osbpl3, Coro2b, Rac1, Actg1, Ankrd28, Macf1, Lrp1, Dlc1, Enpp2, Itgav, Dmtn, Acvrl1, Efna5, Tspan11, Vcl, Itga2, Fermt2, Bcl2, Ptk2, Clasp1, Rnf7, Lims1, Gpm6b, Myh9,
Vegfa, Cdh11, Actn3, Actn1, Map4k4, Tsc1, Thy1, Iqgap1, Iqsec1, Fmn1, Dusp3, Ldb1, Grem1, Phldb2, Itgb1bp1, Rhpn1, Rcc2, Fam107a, Coro1c, Pten, Slk, Actn2, Rnf7l, Ptpn11, Bcr,
Ajuba, Kdr, Rab40c, Ptk2b, Tesk2, Sdc4, Wdpcp, Limch1, Vapa, Dusp22, Ptprj, Cfl1, S100a10, Ppm1f, Ptpra, Sorbs1, Nrp1, Src, Ptprk, Peak1, Cttn, Epb41l5, Tek, Rock1, Col16a1,
Myoc, Hrg, Pxn, Cgnl1, Prkca, Smad3, Dapk3, Whamm, Thsd1, Taok2, Abl1, Ston1, Arhgap6, Pdpk1, Clasp2, Rhod, Poldip2, Cul5, Capn2, Camsap3, Mmp14, Apod, Pip5k1a, Epha3
